Organism: Homo sapiens
Source: Probes & Drugs

Targets (11):
- CDK2 (cyclin dependent kinase 2): biochemical pActivity 5.8
- CDK1 (cyclin dependent kinase 1): biochemical pActivity 4.6; cellular pActivity 6.54
- CCND1 (cyclin D1): biochemical pActivity 7.52; cellular pActivity 7.42
- CCNB1 (cyclin B1): biochemical pActivity 4.6; cellular pActivity 6.54
- CDK4 (cyclin dependent kinase 4): biochemical pActivity 7.52; cellular pActivity 7.42
- CCNE1 (cyclin E1): cellular pActivity 6.3
- CDK5 (cyclin dependent kinase 5): cellular pActivity 5.92
- CCNT1 (cyclin T1): cellular pActivity 6.0
- CCNA2 (cyclin A2): biochemical pActivity 7.15
- CDK5R1 (cyclin dependent kinase 5 regulatory subunit 1): cellular pActivity 5.92
- CDK9 (cyclin dependent kinase 9): cellular pActivity 6.0

Compound: CDK4 inhibitor V
